Organism: Mus musculus
Source: RegNetwork

Targets (6):
- Fos (Fos proto-oncogene, AP-1 transcription factor subunit)
- Gtf2a1l (general transcription factor IIA, 1-like)
- Jun (Jun proto-oncogene, AP-1 transcription factor subunit)
- Pdx1 (pancreatic and duodenal homeobox 1)
- Sox8 (SRY (sex determining region Y)-box 8)
- Sp7 (Sp7 transcription factor 7)

Regulator: Hhex (hematopoietically expressed homeobox)
